# NADPH-adrenodoxin reductase activity (GO:0015039)

Organism: Homo sapiens
Source: miEAA, GO Annotations indirect mature

microRNAs (9):
- hsa-miR-500a-3p
- hsa-miR-628-5p
- hsa-miR-26b-5p
- hsa-miR-501-3p
- hsa-miR-409-5p
- hsa-miR-4777-3p
- hsa-miR-16-5p
- hsa-miR-6748-3p
- hsa-miR-4766-5p
